Transcription factor: MTF1 (metal regulatory transcription factor 1)
Species: Homo sapiens
Database: ChEA3 tissue library, other lower GI
Content: genes co-expressed with the factor in samples of this tissue

Co-expressed genes (300):
GADD45A, B4GALNT3, C12orf75, CXCL14, DDX52, PAX8, FAM149A, SLC15A4, COMP, HNF1B, PCDH17, JPT2, THBD, HAP1, IDO1, SNX29, C2CD4A, C6orf141, PHYHIPL, IRX3, ADRA2A, GPX3, MGST1, SLC30A2, AIMP1,
SRD5A3, RHPN2, RAB11A, TTC9, RAD54L2, RETREG1, CLDN10, HAL, ERN1, PHAF1, AC108938.5, CYB5B, TMEM252, PTPRR, SCCPDH, TRIM27, CLEC4E, DEPTOR, AOX1, BACE2, TMPRSS4, ARG2, C2CD4B, HABP2, PAEP,
MAP3K5, CATSPERB, GLT1D1, ANKRD55, DHRS3, HNMT, TMPRSS13, ATP6V1A, SLC6A12, ADGRF1, GRAMD1C, DEGS1, FHDC1, TCN1, PPP1R3G, AGPAT5, SLC60A1, KIF12, ABCC3, AMIGO2, KRT7, LEFTY1, GBP2, SLC34A2, SDC4,
CD55, SLC16A3, RP11-435F17.3, WDR91, DEPP1, PLAAT3, ARID5B, RORC, MITF, SLC7A2, SLPI, LIF, LRATD2, CYS1, DLGAP1, VPS41, EDN1, GPAT4, CDA, SLC6A6, LIMK2, GAST, NOSTRIN, G0S2, PLCB4,
SYTL3, RP11-98L5.4, FOXB1, PER2, TBCK, GRB7, SLC1A1, GRAMD2B, TRNP1, RAPGEF3, AVIL, LEPROT, CDYL2, C1GALT1P2, MFHAS1, SLCO4A1, APOL1, INHBB, SFN, TNFAIP2, TSPAN15, PROSER2, RP11-1223D19.1, EFNA1, HDAC7,
TSPAN1, LBP, CLDN4, TMEM140, GPRC5C, MBD2, SH2D4A, CECR2, MET, ZDHHC18, MRPS2, ZC3HAV1, TEX101, IRX5, KCNK1, CA12, FICD, GGT3P, PAPLN, TTC39A, DYSF, PRSS22, BICDL1, KLF6, C4BPA,
IDO2, RAB40B, PLXNA3, RPL17P22, KRCC1, THSD7A, SLC44A1, BNIP3, ANXA2, ID4, ZCCHC2, MT2A, DNER, MT1M, TRPM8, NAT10, PSTK, EXPH5, ARFGAP3, TTPAL, KCNC4, FXYD2, CARD6, LIMS3, FILIP1,
TMEM92, S100A1, SLC37A3, NNMT, PLEKHM1, MT1H, FAM177A1, LIMS4, ALG2, KB-1592A4.16, MBOAT4, LRRC8E, ADAMTS6, MT1G, TUBA4A, CLIP1, ARHGEF38, PAIP2B, TMEM165, RPSAP51, TMEM63A, TGFB2, CLCF1, KLHL3, ICA1,
LTO1P1, OLIG3, TMEM50A, PALM3, BCL6, LDHA, ATOH8, C15orf62, ANXA4, NUPR1, DAPK1, HOXB6, GABARAPL1, PDZK1IP1, PRKAB1, EIF4E3, IL6R, PPP2R5A, GGT2P, ST20, MYO5C, PNPT1, OTUB2, MFF, CD200,
LEO1, OR1J4, RP11-963H1.1, SPP1, DYNLT3, DBNDD1, LMO2, C11orf52, LRRFIP1, PILRB, SINHCAF, IRX6, PTPN14, NECTIN4, RP11-248B24.5, TBC1D10A, GPAA1P2, SESTD1, NABP1, RNF144B, STAU2, ARSB, LAMA5, FOXO1, KIR3DL1,
HRH1, ICOSLG, RAB21, LAMB3, UBE2H, YBX3, MAL, RPSAP64, ST3GAL1, MT1L, PEDS1, CASTOR3P, DUSP23, FOSL2, PRRG4, ANKRD20A1, POLR3GP1, ACKR1, CSPG4P12, DEFB1, SEC62, ABCA7, USP47, STAG3L5P, BLOC1S5,
SLC35B4, MAP7, UCP2, AOX3P, MINDY2, TMEM150C, CAPN8, USP43, TOB1, NANOGP7, RBBP8, ATG9B, GPATCH8, MUC20, PSME3, ATP2C2, DOK5, DDI2, TMEM154, RNF39, KIR2DL4, STC1, EN2, PANX2, WNT7B
